Morphea
Homo sapiens, Enrichr library DisGeNET

Set type: genes associated with a disease
Resource: https://www.disgenet.org

Genes (12):
- CSF3 (colony stimulating factor 3)
- IFNA13 (interferon alpha 13)
- CXCL9 (C-X-C motif chemokine ligand 9)
- TP53 (tumor protein p53)
- LMNA (lamin A/C)
- MMP11 (matrix metallopeptidase 11)
- TGFB1 (transforming growth factor beta 1)
- TNF (tumor necrosis factor)
- BCL2 (BCL2 apoptosis regulator)
- IFNA1 (interferon alpha 1)
- SPARC (secreted protein acidic and cysteine rich)
- DCN (decorin)
